microRNA set: Rnf141
Species: Mus musculus
Database: miEAA, miRTarBase mature

microRNAs (4):
mmu-miR-26a-5p, mmu-miR-340-5p, mmu-miR-34b-5p, mmu-miR-425-5p
